Curated Gene Ontology annotations of one organism
Evidence codes: EXP inferred from experiment; IDA direct assay; ISS sequence or structural similarity

4-hydroxy-2-oxovalerate aldolase activity (molecular function, GO:0008701)
- bphI (4-hydroxy-2-oxovalerate aldolase 4): enables, EXP PMID:19476337

arylformamidase activity (molecular function, GO:0004061)
- kynB (Kynurenine formamidase): enables, ISS

glycerol kinase activity (molecular function, GO:0004370)
- glpK (Glycerol kinase): enables, ISS

isobutyryl-CoA mutase activity (molecular function, GO:0047727)
- icmF (Fused isobutyryl-CoA mutase): enables, IDA PMID:19864421

protein homodimerization activity (molecular function, GO:0042803)
- hemF (Oxygen-dependent coproporphyrinogen-III oxidase): enables, ISS

transaldolase activity (molecular function, GO:0004801)
- tal (Transaldolase): enables, ISS

L-tryptophan catabolic process (biological process, GO:0006569)
- kynB: involved in, ISS

acyl-CoA metabolic process (biological process, GO:0006637)
- icmF: involved in, IDA PMID:19864421

glycerol metabolic process (biological process, GO:0006071)
- glpK: involved in, ISS

Organism: Paraburkholderia xenovorans LB400
